Organism: Xenopus laevis
Source: Alliance of Genome Resources disease annotations
Evidence codes: IEA electronic annotation

Associated genes (2):
- triobp.L (TRIO and F-actin binding protein L homeolog): implicated via orthology, IEA based on TRIOBP (Hsa)
- triobp.S (TRIO and F-actin binding protein S homeolog): implicated via orthology, IEA based on TRIOBP (Hsa)

Disease: autosomal recessive nonsyndromic deafness 28
An autosomal recessive nonsyndromic deafness that is characterized by prelingual onset with severe to profound, stable hearing loss and has material basis in mutation in the TRIOBP gene on chromosome 22q13.
Identifier: DOID:0110486
Synonyms: autosomal recessive deafness 28; autosomal recessive nonsyndromic hearing loss 28; DFNB28; TRIOBP-related condition; TRIOBP-related disorders
Parent terms: is a autosomal recessive nonsyndromic deafness
